Disease: primary ciliary dyskinesia 44
Species: Xenopus tropicalis
Database: Alliance of Genome Resources disease annotations
Description: A primary ciliary dyskinesia characterized by recurrent sinopulmonary infections, defective mucociliary clearance, short respiratory epithelial cell motile cilia with decreased motility, and absence of situs inversus that has material basis in homozygous or compound heterozygous mutation in the NEK10 gene on chromosome 3p24.1.
Identifier: DOID:0111851
Synonyms: CILD44; primary ciliary dyskinesia 44 without situs inversus
Parent terms: is a autosomal recessive disease; is a primary ciliary dyskinesia
Evidence codes: IEA electronic annotation

Associated genes (1):
- nek10 (NIMA-related kinase 10): implicated via orthology, IEA based on NEK10 (Hsa)
